DNA recombinase auxiliary factor complex (GO:0120231)
Homo sapiens, miEAA, GO Annotations indirect mature

microRNAs (4):
- hsa-miR-192-5p
- hsa-miR-484
- hsa-miR-215-5p
- hsa-miR-193b-3p
